Gene list: Nijmegen Breakage Syndrome
Species: Homo sapiens
Database: Harmonizome dataset DisGeNET Gene-Disease Associations
Description: OMIM mapping confirmed by DO. [SN]. (Human Disease Ontology, DOID_7400)
Link: https://www.disgenet.org/browser/0/1/0/C2751318
Set type: disease
Association: gene-disease associations curated from genetic association studies
Measurement: genetic association by data aggregation from genome-wide association and other genetic association studies

Genes (88):
- CBX5 (chromobox 5)
- TP53 (tumor protein p53)
- BBS10 (Bardet-Biedl syndrome 10)
- TRH (thyrotropin releasing hormone)
- SOX2 (SRY-box transcription factor 2)
- RAD50 (RAD50 double strand break repair protein)
- TMPRSS2 (transmembrane serine protease 2)
- IL2 (interleukin 2)
- NLRP2 (NLR family pyrin domain containing 2)
- XRCC3 (X-ray repair cross complementing 3)
- IGF1R (insulin like growth factor 1 receptor)
- FANCD2 (FA complementation group D2)
- BBS12 (Bardet-Biedl syndrome 12)
- TERT (telomerase reverse transcriptase)
- PIK3CG (phosphatidylinositol-4,5-bisphosphate 3-kinase catalytic subunit gamma)
- MS4A1 (membrane spanning 4-domains A1)
- IGF1 (insulin like growth factor 1)
- MIB1 (MIB E3 ubiquitin protein ligase 1)
- MKKS (MKKS centrosomal shuttling protein)
- BBS4 (Bardet-Biedl syndrome 4)
- TNFRSF11B (TNF receptor superfamily member 11b)
- ARL6 (ARF like GTPase 6)
- PIK3CB (phosphatidylinositol-4,5-bisphosphate 3-kinase catalytic subunit beta)
- TERF1 (telomeric repeat binding factor 1)
- RAD52 (RAD52 DNA repair protein)
- MCPH1 (microcephalin 1)
- PARP1 (poly(ADP-ribose) polymerase 1)
- ARID5B (AT-rich interaction domain 5B)
- IKZF1 (IKAROS family zinc finger 1)
- MDM2 (MDM2 proto-oncogene)
- ATR (ATR checkpoint kinase)
- NHEJ1 (non-homologous end joining factor 1)
- ERG (ETS transcription factor ERG)
- KLF4 (KLF transcription factor 4)
- PIK3CA (phosphatidylinositol-4,5-bisphosphate 3-kinase catalytic subunit alpha)
- PHGDH (phosphoglycerate dehydrogenase)
- KMT2A (lysine methyltransferase 2A)
- PECAM1 (platelet and endothelial cell adhesion molecule 1)
- BRIP1 (BRCA1 interacting DNA helicase 1)
- PTEN (phosphatase and tensin homolog)
- ELANE (elastase, neutrophil expressed)
- SMC1A (structural maintenance of chromosomes 1A)
- SIRT1 (sirtuin 1)
- HCAR1 (hydroxycarboxylic acid receptor 1)
- ANXA6 (annexin A6)
- CDKN1A (cyclin dependent kinase inhibitor 1A)
- POLQ (DNA polymerase theta)
- SLC12A9 (solute carrier family 12 member 9)
- RAD54B (RAD54 homolog B)
- XRCC1 (X-ray repair cross complementing 1)
- NME1 (NME/NM23 nucleoside diphosphate kinase 1)
- CDKN2A (cyclin dependent kinase inhibitor 2A)
- XRCC6 (X-ray repair cross complementing 6)
- NANOG (Nanog homeobox)
- UBASH3B (ubiquitin associated and SH3 domain containing B)
- AFP (alpha fetoprotein)
- ATM (ATM serine/threonine kinase)
- BBS2 (Bardet-Biedl syndrome 2)
- FANCB (FA complementation group B)
- COL11A2 (collagen type XI alpha 2 chain)
- TMED3 (transmembrane p24 trafficking protein 3)
- POLH (DNA polymerase eta)
- MRPL36 (mitochondrial ribosomal protein L36)
- VEGFA (vascular endothelial growth factor A)
- LCK (LCK proto-oncogene, Src family tyrosine kinase)
- H2AX (H2A.X variant histone)
- FANCF (FA complementation group F)
- TTC8 (tetratricopeptide repeat domain 8)
- MYC (MYC proto-oncogene, bHLH transcription factor)
- LIN28A (lin-28 RNA binding posttranscriptional regulator A)
- KPNA2 (karyopherin subunit alpha 2)
- PIK3CD (phosphatidylinositol-4,5-bisphosphate 3-kinase catalytic subunit delta)
- POU5F1 (POU class 5 homeobox 1)
- IFT172 (intraflagellar transport 172)
- BBS1 (Bardet-Biedl syndrome 1)
- XPC (XPC complex subunit, DNA damage recognition and repair factor)
- MRE11 (MRE11 double strand break repair nuclease)
- TBPL1 (TATA-box binding protein like 1)
- BRCA1 (BRCA1 DNA repair associated)
- IDH1 (isocitrate dehydrogenase (NADP(+)) 1)
- IL5 (interleukin 5)
- KRT20 (keratin 20)
- BBS7 (Bardet-Biedl syndrome 7)
- TERF2 (telomeric repeat binding factor 2)
- NBN (nibrin)
- IL18 (interleukin 18)
- PDGFRB (platelet derived growth factor receptor beta)
- LIG4 (DNA ligase 4)
